Set: osteosclerosis
Species: Homo sapiens
Database: Harmonizome dataset DISEASES Text-mining Gene-Disease Association Evidence Scores
Description: A bone remodeling disease that results_in abnormal elevated bone density or mass. (Human Disease Ontology, DOID_4254)
Set type: disease
Association: gene-disease associations from automated text-mining of biomedical literature
Measurement: association by text-mining

Genes (247):
CLCN7, TCIRG1, OSTM1, CA2, ATP6V0A2, LEMD3, CTSK, MIR4315-2, MIR4315-1, ANKH, CSF1, SNX10, TNFSF11, ADO, ALPL, ALPG, ALPP, TNFRSF11B, ACP3, PTH, BGLAP, TNFRSF11A, DNAH8, FAM20C, LRP5,
TYROBP, ATP12A, ATP4A, SLC4A2, CCDC154, MITF, TGFB1, SOST, SRC, NFATC1, DCSTAMP, SIGLEC15, CSF1R, FOSL1, SP7, CALCA, FERMT3, ATP6V0A1, ALYREF, CLCN3, TRAF6, FOS, MSX2, TMEM165, ATP6V0C,
THPO, RGS10, OSCAR, RUNX2, BMP2, CSK, GBP4, AMER1, IKBKG, CD68, TFEC, FAM3C, WWP1, ACP5, FERMT2, HIVEP3, NFAT5, SLC9B2, PTHLH, SEBOX, LTBP3, RPL12, IHH, LTBP2, TSPAN16,
FERMT1, ATP6V1B1, PLEK, NFIA, DEFB105B, PKLR, RPS19BP1, COL1A2, FOSB, NOG, EXTL2, AACS, S1PR2, BMP4, SPP1, MSX1, SLC9A3, SPI1, LRRK1, COL1A1, GC, PKM, TRAPPC10, TGFBR1, S1PR1,
BMP7, FGF23, BSND, MAPRE1, SWAP70, CA4, RUBCN, FYN, GPNMB, BBX, SLC4A3, PHEX, JDP2, IGFBP2, TFEB, CSF2, SLC4A4, ITGB5, GAB2, HRAS, JAK2, EDARADD, MRO, HMGA2, NFIB,
FEN1, BMP10, ARSD, SERPINE2, SLC9A2, TNF, TGM5, CBL, DMP1, NHERF2, KL, UVRAG, KLRA1P, STX16, CD34, CTSS, KNTC1, SLC9A5, AMELY, PIGA, SPARC, LIM2, BMP6, IL1A, SLC29A3,
CALCR, SLC9A9, SLC4A1, TLN1, ATP6AP1, ATP6V0A4, AMELX, BMP8B, IBSP, BMPR1B, MEOX2, DLL3, NFIC, AMBN, NFIX, JUN, CRTAP, BMP3, ARHGEF1, EXT1, TREM2, PPA1, MBTPS1, VDR, P3H1,
OSM, GATA2, LCP2, ACP2, TFE3, SPHK1, PCSK2, PCP2, CLCN6, WRAP73, SLC26A6, BLNK, WNT3A, ERCC2, ARF1, PTPN11, VAV3, CLIC1, SQSTM1, TGFBR2, TMEM51, ADAM28, ZP3, GMPS, ELN,
SLC9A6, ACVR1, BMP1, LOXL2, SMAD3, HDAC4, SMAD2, FGFR3, LRP6, WNT1, POSTN, IRAK3, HTN3, FLNA, GNAS, COL10A1, IRAK4, ADCY2, IL12RB1, ENPP1, KITLG, LDLR, GHR, KLF4, SMAD7,
SOX2, IGF2, GJA1, MMP13, NFATC2, VAMP2, ANO5, SH3BP2, MYD88, YES1, KHDRBS3, CA14, HLA-A, SMAD4, FGF2, PREB, SLC9A1, RPS6KA1, NF1, PPIB, SYP, PTPN6
